Organism: Drosophila melanogaster
Source: FlyEnrichr library GO Biological Process GeneRIF Predicted zscore
Set type: genes predicted for the term from their co-expression with genes already linked to it

Genes (17):
- rump (rumpelstiltskin)
- XNP (XNP)
- egg (eggless)
- su(f) (suppressor of forked)
- Brf (Brf RNA polymerase III subunit)
- Prp40 (pre-mRNA processing factor 40)
- Atac2 (Ada2a-containing complex component 2)
- pzg (putzig)
- Cap-D2 (CAP-D2 condensin subunit)
- Lam (Lamin)
- CtBP (C-terminal Binding Protein)
- Cbp80 (cap binding protein 80)
- pnut (peanut)
- Chro (Chromator)
- Wnt5 (Wnt oncogene analog 5)
- pod1 (pod1 coronin)
- pon (partner of numb)

Gene set: co-translational protein modification (GO:0043686)
